Organism: Homo sapiens
Source: Harmonizome dataset Pathway Commons Protein-Protein Interactions
Set type: interacting protein
Association: protein-protein associations from low-throughput or high-throughput protein-protein interaction data
Measurement: association by data aggregation

Genes (3):
APP, C3, PDK2

Gene list: VSIG4
V-set and immunoglobulin domain containing 4. This gene encodes a v-set and immunoglobulin-domain containing protein that is structurally related to the B7 family of immune regulatory proteins. The encoded protein may be a negative regulator of T-cell responses. This protein is also a receptor for the complement component 3 fragments C3b and iC3b. Alternate splicing results in multiple transcript variants. [provided by RefSeq, May 2010] (NCBI Entrez Gene Database, 11326)
Link: http://www.ncbi.nlm.nih.gov/gene/11326
